regulation of centriole replication
Homo sapiens, Harmonizome dataset GO Biological Process Annotations

Any process that modulates the frequency, rate or extent of the formation of a daughter centriole of an existing centriole. (Gene Ontology, GO_0046599)

Link: http://amigo.geneontology.org/amigo/term/GO:0046599
Set type: biological process
Association: gene-biological process associations from curated gene annotations
Measurement: association by literature curation

Genes (11):
CHMP2A TRIM37 BRCA1 CEP76 PLK4 NPM1 VPS4B SPICE1 PLK2 CDK5RAP2 CPAP
